# p50 (Rho guanine nucleotide exchange factor 7)

Organism: Homo sapiens
Source: LncTarD

Targets, other relation (1):
- MALAT1 (metastasis associated lung adenocarcinoma transcript 1): Glioblastoma, interact with protein, cancer progression(+);chemoresistance(+); PMID 30940658
